# sulfate reduction I (assimilatory)

Organism: Saccharomyces cerevisiae
Source: YeastCyc, ConsensusPathDB

Genes (8):
- MET10 (sulfite reductase subunit alpha)
- MET16 (phosphoadenylyl-sulfate reductase (thioredoxin))
- TRX3 (Trx3p)
- TRX1 (thioredoxin TRX1)
- MET5 (sulfite reductase (NADPH) subunit beta)
- MET3 (sulfate adenylyltransferase)
- TRX2 (thioredoxin TRX2)
- MET14 (adenylyl-sulfate kinase)
